Gene-disease associations from all sources, text mining included, DisGeNET
Organism: Homo sapiens
Each line gives the genes, then the name.

ELN -> Pseudoxanthoma elasticum-like papillary dermal elastolysis
IL6 -> Psittacosis
CD6 -> Psoas Abscess
IL7R -> Psoriasiform lesion
MEFV, NLRP3 -> Psoriatic Juvenile Idiopathic Arthritis
CYP2D6 -> Psychasthenic neurosis
AHR, PPARG, SGO1 -> Psychogenic Inversion of Circadian Rhythm
CPS1, CYP2D6, GCG, OXT, TSHB -> Psychogenic coma
TOR1A -> Psychogenic movement disorder
AVP, AQP2 -> Psychogenic polydipsia
CNP -> Psychogenic seizure
NT5E -> Psychogenic voice disorder
BDNF, CHRNB2, CYP2A6, OPRM1 -> Psychological addiction
AHCY -> Psychomotor retardation due to S-adenosylhomocysteine hydrolase deficiency
CYP2D6 -> Psychophysiologic Disorders
ADORA2A, GABRB3, LMX1B, MEIS1, OPN1SW -> Psychophysiological Insomnia
NCOA6 -> Psychoses, Alcoholic
INS -> Psychoses, Traumatic
PRKD1, MDGA2, ADAMTS19 -> Psychosexual dysfunction
AR, CYP19A1, PGR, SFSWAP, ITSN2 -> Psychosexual identity disorder
DTNBP1 -> Psychosis, childhood onset
DNMT3A, GLDC, HTC2 -> Psychotic behaviour
GSS, AIP, USP8 -> Psychotic mentation
EGFR, PIK3CA, PTEN -> Pten Hamartoma Tumor Syndrome With Granular Cell Tumor
ACTG1 -> Pterygium colli (in some patients)
COL17A1, DKC1, NOP10, NHP2 -> Pterygium of nail
PSD3, CHRNG, MYH3 -> Pterygium, Antecubital
GSN -> Ptosis of eyebrow
HACE1 -> Puberty and gonadal disorders
PRL -> Puerperal Disorders
COL2A1, FHL1 -> Pugilistic facies
F2, MPO, ENHO -> Pulmonary Alveolar Hemorrhage
SLC34A2, FGF23 -> Pulmonary Alveolar Microlithiasis
ACVRL1, AGT, CXCR2 -> Pulmonary Arterial Remodeling
ACVRL1, ENG, SMAD4, PTPN14, C20orf181 -> Pulmonary Arteriovenous Fistulas
CTNNB1 -> Pulmonary Artery Intimal Sarcoma
FLT4, PPP4C, TBX6 -> Pulmonary Atresia With Ventricular Septal Defect
TPM1, JAG1 -> Pulmonary Atresia with Intact Ventricular Septum
CRP -> Pulmonary Infarction
SLC11A1, CFTR -> Pulmonary Mycobacterium avium complex infection
